Set: ZBTB4 human tf ARCHS4 coexpression
Species: Homo sapiens
Database: Enrichr library ARCHS4 TFs Coexp
Set type: genes whose expression correlates most with the named gene across public RNA-seq samples
Resource: http://amp.pharm.mssm.edu/archs4

Genes (299):
ABCA2, ABLIM1, ABR, AC255361.1, ACAP3, ADAM11, ADARB1, ADD1, ADORA1, AGAP2, AGPAT3, AJM1, ANAPC2, ANKRD52, ANXA11, ANXA6, AP2A2, APP, ARHGAP23, ARHGAP35, ARHGEF11, ARHGEF17, ARHGEF25, ASPNAT, ATN1,
ATP1A3, ATP2A2, ATP2B2, ATP2B4, ATP9A, ATXN7L3, BCL2L2, BCL9L, BOK, BRSK1, BTBD2, CA11, CADM3, CALCOCO1, CALM3, CAMKK2, CAMTA2, CAPNS1, CBX7, CCDC92, CD81, CDC42BPB, CEND1, CENPB, CEP170B,
CERCAM, CHD3, CIC, CLIP2, CLIP3, CLPTM1, CLSTN1, CLSTN3, CNOT12, CNTNAP1, CPLX1, CPLX2, CRTC1, CSRP1, CTDSP2, CTIF, CUEDC1, DAAM2, DAB2IP, DCTN1, DGKZ, DKK3, DLG4, DNAJB2, DNAJC5,
DNM1, DYNLL2, EHD2, EPAS1, FAIM2, FAM168A, FAM168B, FAM219A, FAM53B, FBRS, FHIP2B, GABARAPL1, GABBR1, GABRD, GAS7, GDI1, GIT1, GNAO1, GNB1, GPC1, GRIN1, GRIN2C, GRINA, HCN2, HECTD4,
HIVEP2, HNRNPUL2, IDS, INF2, IQSEC1, IQSEC2, IQSEC3, ITPK1, ITPKB, JADE2, KCNC3, KCNJ9, KCNT1, KIAA0513, KIF1A, KIF1C, KIF5A, KIFC2, KLC2, KLF13, KLF9, KNDC1, LAMB2, LAMP1, LENG8,
LGI3, LMTK3, LRP1, LRP10, LTBP3, LYNX1, LZTS2, MADD, MAN2B2, MAP1A, MAP3K10, MAP4, MAP7D1, MAPK8IP1, MAPK8IP3, MAPRE3, MARF1, MEF2D, MEGF8, MINK1, MLLT6, MPRIP, MTSS2, MTURN, MXD4,
MYH9, MYO1C, NACC2, NBL1, NCDN, NCOR2, NCS1, NDRG2, NDRG4, NDST1, NEURL4, NFE2L1, NFIC, NFIX, NISCH, NPTN, NRXN2, NUCB1, NUMA1, NXPH3, PACS1, PACS2, PACSIN1, PDGFRB, PDXK,
PHF1, PHF2, PHLDB1, PHYHIP, PI4KA, PIP4K2B, PIP5K1C, PITPNM1, PITPNM3, PKD1, PLCH2, PLEKHB1, PLEKHM2, PLXNB2, PLXNB3, PNPLA2, PNPLA6, PPARD, PPFIA4, PPP1R12C, PPP1R9B, PPP2R2C, PPP2R5B, PPP3R1, PRKACA,
PRKAR1B, PRR12, PRRC2B, PTGDS, PTPN23, RAB11FIP3, RAB11FIP5, RAB5B, RALGDS, RAPGEF3, RASGRF1, RHOBTB2, RIPOR1, RP11-958N24.1, RP5-1187M17.10, RUSC2, RXRA, SBF1, SCAF1, SCAMP5, SCN1B, SELENON, SEPTIN5, SEPTIN8, SEPTIN9,
SGSM2, SH2B1, SH3GLB2, SH3PXD2A, SIK3, SIN3B, SIRPA, SKI, SLC12A5, SLC17A7, SLC22A17, SLC25A23, SLC6A17, SLC6A7, SLC8A2, SNCB, SNED1, SNPH, SNRNP70, SORBS3, SORT1, SPOCK2, SPRYD3, SPTAN1, SPTBN1,
SPTBN4, SRRM2, STXBP1, SUN2, SYN1, SYN2, SYNGAP1, SYNPO, TAOK2, TBC1D9B, TEF, TESK1, TFE3, TGFBR2, TGOLN2, THRA, TIMP2, TLN1, TMEM184B, TMEM259, TNFSF12, TNK2, TNPO2, TNS1, TNS2,
TOM1L2, TP53INP2, TPCN1, TPPP, TRIM8, TSC22D4, TSPAN9, TUBB4A, UPF1, USF2, VAMP2, WBP2, WDTC1, WNK1, ZBTB47, ZC3H7B, ZCCHC24, ZDHHC8, ZER1, ZHX3, ZMIZ2, ZNF316, ZNF865, ZSWIM8
